Organism: Homo sapiens
Source: ENCODE eCLIP, as collected in the RBP Gene Set Collection v1.0
Content: genes whose RNA carries reproducible eCLIP peaks of the protein in the named cell line

Bound RNAs (2832):
KPNA4, CEP76, PYURF, LYN, SF1, ZNF175, BAZ2B, SHISA5, TMEM164, ARPC5, ERLEC1, USP10, BLOC1S5, MTFR2, PNO1, NRIP1, KAT6A, GOLM2, COXFA4, NT5DC3, GNAQ, RIF1, SAXO6, GPAT3, PPP3R1,
SNHG3, PTP4A1, ELP4, CITED2, RNU7-1, DNM1L, NFYA, IMPA1, MAX, SPRED1, TLE3, PRPS1, TM2D3, STX3, YTHDC2, SCAP, SYF2, AGPS, KHDRBS1, BCL2L1, SERTAD2, SAMD1, ARMCX3, MRPL37, STK24,
VMA21, WBP2, SCRIB, TACC1, HMGN4, CTDSP1, MASTL, ARCN1, GLUL, RFC4, PDCD6-AHRR, LMBR1, RAC1, YKT6, FAM120B, NADK2, PAPOLA, RAD17, FYTTD1, UBLCP1, GATA1, CAMSAP1, MACC1, SNRPD1, NFAT5,
ATP5MK, SINHCAF, ADD3, STRIP1, HNRNPA2B1, EGR1, DENND4A, CAPNS1, MIR142, IRF2BP2, BTK, ST6GAL1, CNOT2, DDX52, SCML2, CDK2AP1, BRPF3, RRAGC, ARF3, KLHL23, IRF2BPL, ESCO2, CAPZA2, IDS, FGFR3,
KRIT1, OSBP, MICU1, IDH3A, KCTD20, ZW10, PSMC6, GAS6, PPIG, JPT1, TPP1, SLTM, FUNDC1, NAP1L4, HIVEP1, ETV5, PIK3C2A, TFG, URI1, CKAP2L, FBXL14, FZR1, MTMR12, MAGEF1, CENPN,
NOTCH1, RPS10-NUDT3, ZKSCAN1, SNX11, NDUFB5, WRNIP1, PIM1, XRN1, YTHDF2, FADS2, SNAP29, SCD, RAB8A, AGO1, CEBPB, TJP1, NDUFV2, TTBK2, PICALM, MRPS22, E2F3, ID2, DBF4B, ARL8B, ERAL1,
FBXO38, WAC, ZNF217, SAMSN1, FBXO34, TMEM170A, VGF, NLE1, ABHD13, RMND5A, PHF10, RAB28, PLEKHA8, TMEM14B, OR51B5, KLF6, BICRAL, GLE1, POLRMT, PCLAF, RC3H2, RAI1, SLC71A2, NRDE2, NPR2,
CDC14A, ARID3A, GCLC, USP37, ZBTB7B, JAG2, EXOSC7, ATP5PB, TBC1D14, SCAF8, ARHGAP19-SLIT1, ARHGAP19, NDC80, MORF4L2, ZNF121, FBXW11, PFKFB2, AK3, CHEK1, CCNG1, C6orf62, STAR, U2, ARPC2, SESN3,
ATP6V1H, IPO7, ELOVL5, AKR7A2, WSB1, RPL35A, LGR4, AGAP3, NPM1, TES, PLK4, SNU13, RDH11, NDUFC2, STYX, ARL5A, RASA2, ATL2, SKIC8, HERC4, NDUFB9, RLF, PANK1, ANKRD27, AFF4,
ARL6IP1, ATF2, PI4K2A, FAM177A1, RPS18, CYP2R1, IDI1, CAP1, RPS6, DDR1, CLIC4, CHEK2, MTF2, GIPC2, MTHFD1, LNPEP, TPGS2, KMT2C, UBA5, BRI3BP, PEDS1, MTHFD2, UNC119, DMXL2, RALGAPB,
SMAP2, NDUFA12, NUP155, WDR43, CEP135, HSD17B12, FANCL, PPP1R12C, POLR1C, KLF3, TARDBP, AHNAK, PTPRC, GRTP1, GSE1, EIF1AX, ARL5B, PEX11B, SLC7A1, KMT2E, G3BP1, DNTTIP1, RNPS1, NCSTN, RAPGEF6,
GARS1, FIS1, TBL1XR1, PPP4R3B, BBS2, CBFA2T3, LINC01694, MRPL38, PKIB, PDE4A, FAR1, PCBP1, ZDHHC17, INPP5B, MNT, PSMG4, SPRED2, NCAPH, TMEM245, CA8, POLR3D, SRI, DESI2, SYVN1, HSPE1,
COP1, MAP3K1, PPM1A, GPATCH11, TOR1AIP1, BCL10, SBDS, RRP1B, SLC19A2, TPRG1L, RAP1GAP, MRPS30, ZHX1-C8orf76, LARP4B, CDKN1A, C8orf88, TRRAP, ABCB8, PTK2, JARID2, SBNO1, ETNK1, MFN1, TTC33, BRIX1,
SKIL, SLK, TOMM34, NHERF1, GRK2, STX16, RCL1, HNRNPU, TAL1, VKORC1L1, SUGT1, CAVIN2, GOLGA1, STARD8, MBD4, MAFG, EPB41, ARPC5L, HOOK3, CHAMP1, DDX3X, TUBB4B, VPS13D, PSMD6, SQLE,
TUSC2, SLC38A2, NUP160, ZUP1, WEE1, RANBP1, WAPL, STMN1, SDHB, UBR2, UQCC2, MAPK1, ACAP2, AKAP11, DDHD2, NXT2, HK2, DCAF12, ISCA2, TXLNG, PPM1F, ABRAXAS1, TTC17, UBE2D1, ATP6V1G1,
GNL1, CHD9, MRPS26, PHC2, PAAF1, VSTM4, CDK1, DCAF10, TSPAN14, SAFB, MPC1, HMMR, NFE2L2, PEAR1, UBXN2A, CDC7, SNX3, CREB1, TAF1, C1QBP, ESD, STC2, CPEB1, ARIH1, ITGA5,
SORBS1, FAM3C, GORASP2, CD59, GBF1, SYNJ1, PPP2R5A, PIGC, DGKD, SSU72, CAD, CPNE1, ARPP19, PMPCA, STX16-NPEPL1, ZCCHC17, KCNAB2, UNC119B, HUWE1, PHF3, CRLS1, HCG11, NPRL2, TWSG1, CAPN2,
PHF2, KANSL2, BRAF, CLTA, MARK4, ELF1, LIMS1, TMX4, COPS3, DNAJC8, SOS2, SMG1, HOXB4, DMXL1, GLG1, UFC1, RBIS, NCKAP1, C6orf136, UBN2, PDCD2, NSMCE4A, SP1, DOCK9, CCT5,
KLHDC3, TUBGCP5, RBFOX2, GSK3A, STAT6, RPS16, CDKN1C, TAF13, PPARD, RAP2A, PDCD6IP, MRPL16, IK, FGFR1OP2, TNFRSF1A, SEH1L, COA7, RABGGTB, DNMT3B, TAOK3, RAD51AP1, NAMPT, RICTOR, CTSZ, CNOT8,
BRD4, SERINC1, PPP2R2A, SMIM3, BCKDHB, MLXIP, DNAJB1, WDR59, USP8, CCNL2, SEMA7A, LRPPRC, CYREN, RMND5B, SEC24C, CASP3, CD55, CTSL, TOP1, PAFAH1B1, SIAH1, TUBB, PITPNB, BIRC6, ATG9A,
ANP32E, RPN2, ZNF277, NFS1, NSMCE1, NEK2, ATP5F1B, BLTP2, API5, VPS26C, LAMP2, TMEM123, GGPS1, SYDE2, ZNF273, PNN, PCF11, RSRP1, GLS, ATP6AP2, TXNIP, RPL19, FHIP2A, TOMM6, HIPK2,
NFATC2, PHRF1, PFDN2, USP6NL, INSIG1, WTAP, NR6A1, SLC20A2, ZNF263, ABCE1, CAPN15, GLYR1, SELENOS, AUNIP, LARS2, MAGEA3, TMC6, EEA1, CLEC3B, NOL11, GIGYF2, GALNT7, CDCA7, PSMD14, MEAF6,
SLC25A44, KDM6A, PHLPP1, ELAPOR2, YIPF2, KLF10, PRRC2A, BHLHE40, EMC10, GLOD4, SMARCA4, DDX24, MIR223, GOLPH3, MPC2, NFE2L1, MED13L, CSRNP1, WRAP73, MRPL50, USP22, FMC1-LUC7L2, CLTC, ADAT2, RLIG1,
TUBB6, PHF6, PHLDA2, PIP4P1, IL4I1, SLC35E2B, ANLN, RAB5C, RELN, TMEM128, PROSER1, PPP5C, EIF4G1, ZMYM4, EIF2A, ZBTB33, CIT, SPAG9, NUP42, FNBP4, ZCCHC24, UBE2A, KLHL28, STAT3, TAOK1,
KPNA6, CDC123, RBM8A, MKLN1, PDLIM4, DHRSX, KIF13A, RN7SKP187, TRAPPC3, EEF2, PSMA5, MESD, SH3GLB1, GTF3C4, C5orf24, KRT8, TLCD4-RWDD3, LMNB1, SNRK, PSPH, FUS, MTDH, FOXM1, RABGEF1, GOLGA5,
TOB1, CGGBP1, CHD2, GINS3, NRAS, CHMP4C, NUP153, HBG2, SRP72, HSDL1, RIC1, CHCHD1, AGPAT5, MATK, EPC1, CCND3, SUZ12, ARLN, PALB2, SIRT1, SLC35A3, REEP5, ANP32B, SOD2, ACSL3,
URGCP-MRPS24, TLCD4, SON, PRKCSH, SNX2, NIF3L1, BCLAF1, ZNF460, OGA, MADD, MRPS24, MCAM, SLC11A2, ALDH9A1, LMBRD2, PHAF1, ETF1, TAF6, ASAH1, PNRC2, PAXBP1, ZC3H18, UBOX5, PHIP, MOSMO,
MRPS23, DARS2, CENPK, TTC19, LMO2, NKRF, HMCES, COPG1, RANBP9, MICOS10-NBL1, CYB5R3, NSMF, MTCH2, HES1, RRN3, ZCCHC14, PRF1, NARS1, FBXO30, GPR107, ZC3H11A, TET1, CDC73, APEX1, SLC39A10,
ZYG11B, RRM2, RREB1, RPS19, MTPN, CCNB2, PCNT, CNTRL, HNRNPDL, FIP1L1, MIR17HG, LTBP1, DPP8, FURIN, KREMEN1, MAPKAPK5, KMT5A, NUP85, LTBR, TRAF4, RAB6A, ZNF767P, OXA1L, MIDN, C5orf15,
SUPT16H, CALU, ATP11B, RSKR, TOP2A, MGST3, BCL2L11, RAB7A, GRHL1, SPRING1, STAG2, VPS39, LPCAT3, RHBDD2, RARA, RPP30, HOXB9, HNRNPC, TNS1, ZNF770, PSMG2, HAPSTR1, GLT8D1, DENND4B, PSMA3,
NOL8, MIR3658, PRPF38B, RBM38, TOMM20, NXF1, VPS13B, ANK1, ZMYND11, ERP29, STK40, TNRC18, CCT3, CLSPN, ZC3H4, LRP5, ATP13A3, RNF139, WDR82, MIIP, ASAP2, CS, COQ8A, C1orf52, ITPRID2,
RBBP7, UBR1, IRGQ, RGS14, IFNGR1, ACBD3, SNORC, MEF2C, RPS25, STT3B, GPATCH8, CLSTN3, USP12, ZNF12, NDC1, RNF216, DSCR8, NSD1, ANKS1A, KMT2D, AEBP2, ACLY, PNPLA8, TMEM101, BMI1,
IPO9, BRWD3, HHEX, PRPS2, QRICH1, MYL12B, CLUH, MMGT1, GID8, RBM25, HNRNPUL2, ESRRA, PHACTR2, SPRY4, AURKA, SACK1D, NFYB, SMU1, MED18, ABCF1, RNF214, MIDEAS, GNB1, MFHAS1, RNF114,
TSLIG2, DEK, MAGOHB, ZMYM3, CHMP7, VPS35, UBE3A, DYNC1LI2, ZDHHC9, UBFD1, CCZ1, FASTKD5, TUBA1B, CCDC6, GYPE, RAB3GAP1, EIF2S1, RFK, SNHG29, FOXP1, PLEKHB2, MRGBP, TRIM35, ATL3, MYC,
DNM2, GALNT11, IRF2, SPAST, TTF2, ITM2C, DLAT, CD81, TOP2B, NASP, PUM3, ARHGAP12, SERBP1, DNAJB4, NLK, RERE, IRS2, TASOR2, ABCA2, SERPINB9, THOC2, YTHDF3, AP1S1, RTN3, PXN,
NEK7, DENND4C, MAML1, TSNAX, NET1, TPM3, MELK, CPEB4, CDKN2AIP, ARID1B, PARP1, PPP6C, HNRNPA0, NBR1, STX17, UBR3, MECP2, RING1, TMEM165, MGST2, XK, SERPINB1, MRPL22, SORT1, RNF13,
VANGL2, MYSM1, CD24, PIK3R4, CEP20, GLB1, SLC10A7, CAPZA1, PTMS, CDK17, AGPAT3, OIP5-AS1, YY1, MBTD1, FMNL3, MEA1, COPE, NARS2, SDHA, GNB4, NAP1L1, PPHLN1, RAP1B, PTTG1IP, RO60,
KDM2B, VPS26A, LIN54, NUCKS1, IQSEC2, HSPA13, GDI2, OSR2, UBE2E1, CCND2, FOXK1, FGD5-AS1, EXT2, NDUFAF4, SF3B6, GATAD2B, SLC25A51, PPT1, PBX2, GHITM, HIRA, RBSN, MBLAC2, NDUFC1, TAPBP,
PTPRJ, ING1, CD46, STXBP1, DIMT1, CHERP, DYNLL1, E2F6, PDXDC1, CRBN, IQSEC1, SMIM13, PSMB4, CTU1, SRPK2, RPL38, SSX2IP, ILF3-DT, EAPP, SELENOI, PRR15-DT, RIMOC1, ZC3H14, TBK1, ADNP2,
SNAP47, DCAF7, NADK, HSP90B1, MLF2, ZCCHC10, SAP130, CLDN12, LSM5, RSBN1, UFL1, SNHG8, BCL9L, NDEL1, SAV1, USP1, OTX1, RBM43, RALB, ADSS2, RSL24D1, SSBP1, C17orf75, SP3, YWHAG,
SREBF2, PRELID1, TSC22D2, RCOR3, ETFA, KIF20B, YWHAZ, C5orf22, AMOTL1, PPP1R9B, DIAPH1, POGLUT3, EML4, EEIG1, SAP30L, POP7, VAMP2, RFC1, SNAP23, F2R, SNX12, ARHGAP18, RASSF5, NR2C2, METTL4,
GON4L, MSL1, ATP11C, TBC1D31, PVT1, SUN1, TRIQK, UFSP2, ATAD1, RAD1, POFUT1, ECT2, REV1, RAB22A, MTHFD1L, TET2, SRSF7, SFT2D2, AFDN, LRRC47, NICOL1, C9orf78, GRID1, DLX1, SECISBP2L,
APH1B, EIF4EBP2, KIF11, TGFBR1, PNRC1, LYPLA1, MRFAP1L1, PRKD3, NIPSNAP2, ATMIN, ARHGAP21, TRA2B, PCGF5, DIABLO, SPCS1, FARSA, ZBED4, NOL7, TRIR, GTF2A1, H2AZ1, APLP2, TBC1D20, HEATR5B, MCFD2,
CRYL1, MCM6, MSANTD3-TMEFF1, B3GNT2, SENP6, CIAO2A, DYNC1I2, FBXO31, CCNC, RMDN1, HSP90AB1, XPO4, HP1BP3, HSPA5, SLC71A1, PTCD3, ATXN7, ZMYM2, KLHDC10, RAD23B, PRKX, ZNF664, MMS22L, CNOT9, BACH1,
NUSAP1, CCNB1IP1, MAP2K1, OXR1, ABHD2, DCTN6, LSM7, INCENP, SNX4, PDCD7, FNDC3B, LATS1, SMARCAD1, PPP2CA, CLK2, DCUN1D4, MRPS27, ZNF609, SMNDC1, IREB2, PRPF38A, KIF18A, MCM4, CDR2, C14orf119,
CRAMP1, FEM1B, TMEM87B, TRIM33, VPS35L, BEX4, RAB5A, FAM117A, TRAPPC11, RXRA, RTCB, CYTH3, CKS2, ZKSCAN8, EIF1, GNPDA1, USP42, DTL, PRPF3, PRKAR2B, IER5, LRRC61, ADAMTS3, MACF1, DSC2,
WT1, LMNB2, EPC2, BCAP29, MCL1, YOD1, RAB3A, ATP5MJ, SYPL1, HPF1, MIR92A1, LTV1, GAPVD1, SRSF4, RAB31, KNL1, SP2, SMARCA2, MEGF9, LPCAT1, NMU, CSPP1, JADE1, UBR4, MXD1,
TOMM70, HTATIP2, NDUFB6, MIMS2, ZNF7, DNAJC12, PANK2, DIP2B, TMEM109, CRLF3, LINC00958, ICE1, ANP32A, PPP4R1, SCAF4, SRP14, RPL9, BRI3, SEPTIN8, AGAP1, LYRM7, KCTD3, CALM3, PARK7, PWWP2A,
H3-3B, MAP1LC3B, CDC42, PCGF2, RIOK1, LBH, PPP2R5C, SPTLC1, ORMDL3, FECH, GOLGA3, EML2, KAZN, CSTF1, RNF217, SUPT6H, ZBED6, MPHOSPH8, NPTN, CHTOP, NHLRC2, BAX, CDC50A, MTFR1L, NUCLEOLIN,
WDR48, PFKFB3, CTDSP2, INTS2, ZFYVE21, RBM22, RPS27L, MAP1B, PPIP5K2, MAGEA1, RSRC1, ACYP1, SNRPA1, NACC1, PRDX1, SIAH2, ZHX1, SURF4, CPED1, NUP58, MAML2, RMI2, GATD1, CAMTA2, MGAT3,
LINC02289, EBLN3P, CCNB1, STX12, SS18, TMPO, SPTSSA, AHDC1, XIAP, PJA2, TRIM4, GNA11, ROCK2, HADHB, IMPDH2, HSPA4, SEC14L1, SREBF1, SBNO2, RCOR1, HSPA9, UBE2R2, RBM23, VPS29, DPY19L4,
MCM3, PWP1, RBL1, SIRT7, ADAM15, GNA13, FAM171A2, PTPRS, NUP133, CERT1, EIF4ENIF1, MRPS2, EEF1E1, EBAG9, CC2D1B, NCOA3, UBE2V2, SYNRG, TTK, UCK2, INSIG2, REXO2, BCAT1, SLC35E1, TIAM2,
RN7SKP160, NEU3, TIMM17A, LIN9, MAPK8IP3, GTF2F2, SACM1L, SUMO2, SUN2, TDP1, TMEM230, ARID1A, CLEC16A, SNUPN, PPFIA1, TMED2, DDX50, FXR1, APOLD1, SNRNP200, LUC7L, PLXNA3, NFKB2, GRAMD1A, PPIL2,
RSRC2, KLHL15, SRSF2, STK4, MFAP1, LZIC, ASAP1, NUP205, BPGM, MED22, EP300, CYB5B, ATAD2, NUB1, SIN3A, RAB5B, UBE2O, SHTN1, BZW2, EDEM3, CDCA8, PTGES3, SMC2, BAZ1B, C21orf91-OT1,
OGFR, C15orf61, CTR9, OGDH, CSRNP2, TMEM258, PGM2, CREBBP, CENPF, STK26, LSM8, CCDC32, GARRE1, MKI67, RESF1, POLA1, PPM1B, HSPE1-MOB4, UBE2Z, LRBA, CWC22, MAU2, CASP2, EEF2K, VCPIP1,
ITFG1, CENPC, ULK1, MAST4, WDR83OS, NME1, EIF4A1, FEN1, YTHDF1, STEEP1, FCHO2, CEP85L, PARP2, RFX7, RUNX1, NFATC3, ATP2A2, KAT5, PEBP1, DERL1, RPAIN, MAPRE1, PPARGC1B, FOXK2, CDK19,
KIF5A, SEC13, SRSF3, RNF38, NOLC1, RBBP6, PPP2R5E, MED15, JUN, SLC25A40, KIAA1143, CDK7, NCAPD2, KIF23, MED17, ASF1B, SRSF5, ZNF367, LAMTOR5, RNFT2, RB1, EIF2AK3, CSNK1G2, ATP6V1C1, EIF3J,
SOCS7, ZNF746, ANKRD17, MIR126, UBE2I, CCDC12, HNRNPH3, PIM3, GLCCI1, ZNF318, RTN4R, PHF13, KLHL20, CSNK1E, VIRMA, ZBTB38, SMAD6, SYNGR3, ZBTB34, CRK, ITPR1, LRIG2, PDHA1, STAT1, UBAP2L,
S100A6, TTC3, C4orf46, SRSF9, TBC1D22B, KDELR1, SDHC, NHEJ1, CRKL, POR, PPP1CC, USP36, MSANTD3, KIF5B, UAP1, BTBD7, RTRAF, SNRNP70, PRRC1, CHRAC1, PMAIP1, CPSF6, MED13, TMEM38B, HMGB3,
PARD6B, PLBD1, SIPA1, NAA25, B4GALT1, CDS2, USP34, TMEM94, XRCC5, KLC1, TAF4, LARP1, GYPA, MAP7D1, AFF1, MORF4L1, SRD5A1, SF3B2, LDLR, IER3IP1, STRN3, MFSD11, RBM12B, SLC38A1, KDM3A,
SDE2, NFIL3, MAP3K4, SEPTIN11, DVL1, KCNJ15, MTCH1, TFAM, STOM, PAIP2, SYNCRIP, EIF2B5, ERF, MRPL49, BTF3L4, PAK1IP1, ESRRB, IER2, EXOC1, RAB12, STRN4, ACTR3, TBC1D23, NME1-NME2, SNX9,
IMP3, PRKAR1A, ATP2B1, APC, MEF2D, COX6C, EFR3A, UBE4B, AHSA1, LRIF1, IKZF4, ZWILCH, CREB3L1, ZNF148, EMC8, LIG3, CSNK2A1, MED4, RNF149, DYNLL2, EDEM1, HJURP, RHOT1, ADNP, MAN1A1,
KRABD4, AZI2, DSG2, PREP, GOPC, EED, ERBIN, TNFAIP2, SDR39U1, CCNE2, RAB14, KDM3B, PPIA, DMTN, FAM216A, GEMIN5, PKP4, SLC25A5, ADIPOR2, B4GALT5, ELOC, PTBP3, RBM12, CTXN1, MRPS21,
TM9SF3, MDH2, TM9SF4, NSD3, TEX30, STAT5A, PDCD10, RPS6KB1, HOXB3, PDXK, GPBP1, GABBR1, PYGO2, SLC30A10, PCNA, TAF7, PHACTR1, NUP98, SET, WDR13, SMARCA5, RAP2C, GALNT2, COQ10B, MBNL1,
PPP2CB, ZFAND5, FASTKD1, SMAP1, ARRDC4, PDZD8, PROSER2-AS1, UTP18, THUMPD3, CCDC61, FZD4, MED28, NPM3, PNMA8A, RPRD2, ADAR, TMEM70, NR4A1, GTF3C3, ATP6V1A, KDM5C, FLOT2, MAD2L1, TET3, MIB1,
GOLIM4, SPPL3, AXIN1, RBM28, AFTPH, SETD1A, WBP11, OCIAD1, MRPS6, LGALS8, TMEM259, RBM5, MIR451A, CELSR2, NINJ1, SPAG5, CMIP, ASH2L, ABL1, PSMD12, ANKRD12, PSMB1, SLC35F5, RAB40C, LONRF1,
PAK2, UBE2K, ACTB, IVNS1ABP, NHSL3, FASTKD4, TMEM14C, ESF1, RPTOR, CRY1, MORC3, AKIRIN1, SYNGR2, URGCP, HBE1, UGCG, B3GNT5, USP14, SNCG, CYTH2, KIF21B, NOC4L, HSPD1, SNRPB2, BCL2L13,
DCAF13, INTS10, AP2B1, EGLN3, CCDC43, SKP1, ZNF639, VPS4B, ANTXR2, EMG1, TPM4, ASF1A, RALBP1, SMARCD2, FNIP1, CHMP1A, MINK1, NR2F2, PIP5K1C, PCNP, SETD2, PSMD4, BTG1, HOXB7, PIGN,
CTCF, USPL1, GRB10, VCL, SNRPB, ZRANB2, BLOC1S6, PBK, NUDCD1, DUS4L-BCAP29, PACSIN2, YEATS2, BTNL9, AP1AR, TPD52L2, VPS37C, USP7, NDFIP1, MINPP1, RNF2, NCOA6, DUT, SPINT1, IL23R, CCNK,
DIP2A, SGTB, EXPH5, CUL1, SLC25A12, RPL14, YWHAQ, NUP62, TBP, MAN1A2, SLC2A3, PPM1D, GIT1, TIMM17B, CCSAP, DDX47, POLR2A, COL18A1, FAM76B, MBNL2, SEC22C, KDM5B, CAV2, SCAMP1, MT1X,
NDUFS3, BBC3, DNAJA3, SMIM29, TUG1, MLLT6, WIZ, RAB1B, NOC3L, CYRIA, RPA2, SNX1, EXOG, MARCKSL1, PRPF8, HNRNPR, RANBP2, SUMO3, PPTC7, ATRN, BCAR1, ACTR5, MAGOH, ABI1, PURA,
RRM2B, NBAS, OXSR1, TGFB1, TMED5, TANK, RLIM, ACTR3B, POLR2F, AGFG1, RASGEF1A, ALKBH5, COMMD6, MANF, GTF2B, TJP2, PLA2G12A, UBE2D2, CWC15, ADD1, RAB11A, ASXL1, ACVR2B, SS18L2, PRSS16,
RNF213, MIR223HG, CNN2, RABL3, POMP, TSPAN3, MTHFS, KAT6B, POLR1A, USP21, CCAR2, ITM2B, MRPL42, TLK1, GART, MYB, TOMM22, PTPN1, HNRNPLL, FZD1, LPGAT1, ACSM3, ZBTB44, MYLIP, OTUB1,
UBR5, NCOR1, MIS18BP1, H4C3, SLC35F2, LRP6, LEMD3, CFAP97, DDX17, UBA2, RNF220, DDX6, PER3, GOT1, MTSS2, TLE5, PIK3CB, PEX14, DDI2, LRRC8D, UBE4A, PEDS1-UBE2V1, PRDX6, HMGXB4, EIF3E,
ABCB7, KIF21A, R3HDM4, AQP3, TADA2B, TMBIM4, POLR2H, EXOSC10, NOP16, CCNY, ACBD5, TMEM68, TMED10, PUM1, SNRNP25, NUDT19, PDS5B, PFDN1, PGAP2, ZDHHC7, RAB6B, PLEKHJ1, MFAP3, NDUFC2-KCTD14, TXN2,
NSD2, PDIK1L, ARHGAP11A-SCG5, LRRC58, MOB1B, DOCK11, ZMYND8, UNC50, SPINDOC, AMHR2, SRRM2, DYM, RFWD3, CEPT1, SCYL1, ASH1L, TSN, LSM14A, MPRIP, DLG1, DIS3, EVI5, SLF2, CBX3, DGCR2,
YRDC, COX7A2, DNAJA2, ASXL2, NCBP3, ENOPH1, STIM1, PPP1R26, DHX9, ZFP36, KYAT3, ERO1A, MTURN, TENT5C, EID1, LAMTOR1, DLD, CNEP1R1, GOLGA4, CREB3L2, SLC25A36, CCDC82, DNAJC3, TMEM33, HSPA8,
PPM1H, CEP57L1, MAGI1, PDS5A, TNRC6A, TNKS2, GMCL1, SGO1, MGA, POLR2J, EFCAB14, MYCBP, RDH10, LTN1, ATXN7L3B, TCOF1, APOOL, ATP6V1B2, DYRK1A, CAB39, JMJD1C, RARS1, CTDNEP1, DUSP1, CHD1,
SLC16A1, C12orf57, SLC37A3, TOPBP1, U2SURP, UBE2B, PDCD6, DNAJC19, HDGFL3, ZWINT, EIF5, UQCRH, BROX, COMMD5, BLOC1S5-TXNDC5, G2E3, PGRMC1, RBMXL1, TRAK1, ZCCHC8, ALG5, SLC25A37, ASPM, RNA5SP248, SRSF10,
BRD3, GTF3A, RBM18, MRPL15, PIAS1, ARG2, DDIT3, DNAJA1, ZNF706, SCYL2, TMX3, RAD21, RPS6KA3, KAT8, ANKRD50, BBX, REST, RAPGEF2, CCDC186, MIER1, DYNC2I1, PIGY, BUD31, FEM1C, SPTLC2,
FKBP5, TNKS, PDHX, CCDC88A, TSNAX-DISC1, COG3, HBP1, CTNNBIP1, SCAMP2, TENT2, C1orf216, NUMA1, TARS2, SSBP2, SLC25A13, CCAR1, LMBRD1, ANKRD40, RTL8A, GEMIN8, LMAN1, LUC7L2, SRSF8, NELFA, RUMY4,
PHACTR4, TAF4B, TRAPPC2, POLR3A, THRAP3, CTC1, RAB35, CD164, PHF23, LCLAT1, MZT1, AIP, PRRT1, EIF4E, H2AC17, AGRN, KCNK1, APOBEC3C, CNOT6, MEN1, ARL6IP6, PLXNA1, CEP68, PRR12, GSPT1,
KIF22, ZMYND19, CD58, TFB1M, ZMIZ2, GDE1, NORAD, TADA1, USP47, SEMA4C, TSLIG3B, RFFL, ACTR10, UBAP2, MND1, PPP1R14A, ELL2, SH3BP5, ZNF644, MEX3C, ANKRD28, IPO5, ATP6V1E1, E4F1, ARF5,
KIF3A, SLBP, PDE4DIP, SMC6, TRAPPC4, SEC24B, NCOA2, DANCR, POU2F1, BLTP1, ACTL6A, RFLNA, PPIH, XPO7, BRPF1, ARID2, CALCOCO2, LONRF3, CEBPD, INAFM2, SDC3, FAM168B, NUS1, SAP30BP, PLXNB2,
NAPA, FAM20B, ZNF518B, NUDT5, TRIB1, PLSCR1, GABARAP, WIPI2, LBR, ZBTB39, THAP5, ID3, UBN1, RYBP, CBFB, BAG4, MAPK8, ELMO2, DCP2, PATL1, NFYC, PRKCA, PRELID3B, PCMT1, HSF2,
SKA2, SHC1, COPS2, PTBP1, KRAS, GATA2, BCOR, UBB, CSTF2, LSM1, PDIA3, RC3H1, NGDN, GNPTAB, DEPDC1B, MID1IP1, EFNA1, RPRD1B, UBR7, PPP1CA, NACA, CEBPZOS, BAIAP2, SACS, CASP8AP2,
ZMIZ1, HERPUD1, STX7, CHUK, SCAI, SAMD8, SETX, CDKN1B, RNF44, EXOC8, ATF4, KNTC1, KEAP1, NAE1, SETD5, GALNT12, HAT1, RBBP5, ANXA7, BRD1, VPS13A, FANCE, HNRNPUL1, ANAPC4, SH3BGRL,
RPS14, THADA, CCDC26, POLR2M, FBXO21, SMIM15, ATP1B3, TNNT1, KLF16, NFKBIA, KPNA2, SBF1, KIF2A, EIF5B, TIMM23, DHX33, SSR1, CLCN2, LINC01029, ARNT, THUMPD2, MIMS1, OPA1, CAPN7, MRPS18B,
EEF1E1-BLOC1S5, MRTFB, MARCHF6, BPNT2, TAB2, C6orf89, TP53BP2, CRYZ, GANAB, TMEM181, ATXN7L3, NPAT, GSK3B, CHAF1A, ZDHHC3, SETD1B, CALM2, PRKCD, PTPRA, EIF1AD, MTMR3, STK35, RFC3, WBP4, PAFAH1B2,
EXOC6, TAF10, POT1, SNX19, CNPY3, NENF, COMMD2, ZNF106, PMPCB, SLC7A8, PCIF1, VEGFB, EPB41L4A-AS1, NIPBL, GM2A, CDCA5, ESCO1, SLC7A6, ESYT2, CTNNB1, BCCIP, IDE, TSC22D1, SNIP1, BRD10,
GTF2IRD1, RAB10, KANSL1, NFU1, LARP7, CCDC106, MTREX, CBX5, CHP1, HLTF, PIGH, RAB13, INTS7, RBM33, RBM27, AASDHPPT, PPP4R2, LENG8, EOLA2, NEIL3, EXOC2, XPO1, ANKRD11, PLCXD1, AAMP,
HEMGN, MPHOSPH10, REPIN1, MIR20A, RNF10, HCFC1, BOD1L1, SLC6A8, HYCC1, MBTPS1, ABCC5, ARFGEF2, CD37, DCK, TPD52L1, HSF1, R3HDM2, MARK3, ZBED1, UBQLN1, RHEB, SYNGAP1, METTL21A, GRB2, ETS2,
HSP90AA1, DKC1, SMARCC1, ATPAF2, STXBP3, ZNF74, CPD, ARFGAP3, PHF7, NCKIPSD, MED1, GABARAPL2, USP24, TBX1, ZFP36L1, ODC1, SLC20A1, CFAP20, IFNGR2, DONSON, KDM4B, H3C12, ZBTB35, DDX21, RPL32,
BCL6, KDM7A, TPT1, GCLM, DAD1, TCEAL9, PIP4K2B, PALS2, ZNF281, SLC35A2, GTPBP4, NUP210, SLC7A11, VEZF1, ILF3, ZNF518A, NFIA, PHF20L1, RNF138, RBM39, CLPX, ATF6, SMG7, PSMD11, PSME4,
POM121, GOLGA2, SPI1, DNAJC5, TRCR1, AZIN1, BUB3, ZBTB22, MT2A, HEBP2, MGME1, IFRD1, VEGFA, TNPO1, MYADM, RTL8C, GFM1, JAK2, BLM, DUSP7, STAM, NAA20, ZBTB5, PBXIP1, PPME1,
BCAS2, COMMD7, PPP1R12A, CRTC3, FBXO5, NCK1, NDUFS4, ETV3, ZNF280D, FAT1, PIKFYVE, BNIP3L, UBE2G1, PANK3, MSI2, ARID4B, SEC24A, ADCY7, ATP5F1A, XRN2, GNE, CAMKK2, RNMT, SFSWAP, TUT4,
RBPJ, LIX1L, SNAI1, TICRR, MKNK2, PUM2, CSNK1A1, LZTS2, KMT2B, MKRN2, ENSA, MICOS10, ITGB3BP, KIF1B, MYRF, RSBN1L, UBE2H, PRKAB1, MRPL34, TBPL1, ZIC2, SUB1, FLT3LG, LRRC57, RABGAP1,
LMNA, CAPRIN1, TRIB2, SATB2, PGRMC2, RFESD, RNF24, HMGCR, TASOR, SLC18B1, MRPL18, CNBP, PLEKHA3, CPSF1, BTBD1, ITCH, SSX1, NHP2, SRSF11, CNOT10, TMEM35B, RHOBTB3, AHCTF1, NFIC, TUBA1C,
SLC29A1, PPP1R10, TGS1, ERI3, PMP22, GRK6, SPG11, BAP1, MAK16, FKBP3, SEL1L, HPRT1, PRXL2C, E2F4, ABL2, KMT2A, RAB3GAP2, PPP1R8, BTBD2, PPA1, KLC2, WNK1, COCH, CLIP1, ETV1,
USP11, IGF2R, SRP54, TMEM248, BICRA, SIKE1, VAPA, ASPH, TNFAIP8, TRIP13, CUL4A, LSM14B, ILKAP, MIER3, EGFL7, SPRY2, LAPTM4A, POM121C, USP9X, PRRC2C, OAT, ZFR, PKLR, RAB2A, POGK,
VPS8, NUDT4, HIPK1, LNPK, DNAJC9, SNX14, MCM10, CNP, ISCU, MAPRE2, FBXL16, MTCL1, ZC3H8, XPOT, STRN, ZFAND6, MIR142HG, QKI, FAM13A, MSH6, DHRS4-AS1, YEATS4, PRKDC, MLLT10, CHCHD3,
ARHGAP11A, HNRNPUL2-BSCL2, CDC42SE2, EPHB4, DDX55, PIM2, CIC, CSNK1D, PYCR2, GAB1, EFNA3, ZCCHC3, DYRK3, ZNF574, CTU2, ITGAV, NDUFA2, IST1, LIN7C, TCEA1, FOXJ2, TM9SF2, CEP350, MAT2B, ZBTB11,
IL20RB, TGFBR3, ARHGEF7, TRPC4AP, CLSTN1, MYH9, CACUL1, SMC1A, SLU7, NUFIP2, GPI, GINS2, CCP110, H2AZ2, ZBTB2, SPC24, RNF145, CNOT1, RAB11FIP1, RETREG2, NDUFS1, ABHD17B, RHAG, COPZ1, ELOVL1,
DCP1A, TRPM7, LDAH, MTCL2, RAB11B, PPP2R2D, SKA1, RPA3, PBRM1, UBE2T, MPP1, AMMECR1, TCF3, SLC9A6, DHX30, RPS12, TRIM24, MBD2, WASL, IRF2BP1, DNAJC6, TOR1AIP2, HACL1, EPCAM, BMP2K,
PTK2B, KLF13, PSMG1, PITPNM2, POGZ, GPSM2, RNF111, RNF115, NPEPPS, NELFB, CNOT6L, ZNHIT3, DCAF16, ATAD5, SLC25A6, HECTD1, CEP192, GNAI3, TAF3, EPS15, TOMM5, ELAVL1, RNGTT, PPFIA3, PRKCQ,
SASS6, SOS1, ADAM10, RAB27A, ZNF146, PLK1, CHSY1, CSNK2A2, PACC1, LEPROTL1, SDAD1, FNIP2, MEIS2, RAB18, SMC3, PARG, WDR36, ACTR6, CUL4B, C22orf39, ANKRD13A, SSBP3, WDR26, MAGT1, ARHGEF11,
ERH, ATP6V0C, KRR1, CKAP5, TTC7A, NDUFS6, AGO2, PDLIM5, RPL37A, EIF4A3, ZNF397, UBXN7, SPG21, NIPA2, ARFGEF1, TRIP10, PTCH1, YIPF4, CCNA2, KIF18B, ZNF775, GRAMD4, CSE1L, TIPRL, INO80,
HS2ST1, ATP6AP1, FOXN2, VGLL4, DAAM1, RAP1A, NKTR, NUF2, CD2AP, AKAP1, EXO1, MAP4K3, ARL8A, MAP4K4, GATAD1, SARS1, PPP2R5D, HMG20A, MRPS35, MDM2, HIC2, WDR74, EIF2AK2, MRPL13, DENND5A,
LDHA, PLEKHA5, UBTF, DHCR24, RFC5, VHL, ETV4, RRAS, SFT2D1, RNF141, ABCF3, P2RY1, SF3B3, VCP, CLOCK, CCDC200, YPEL3, RUSC2, ABHD16A, TUBGCP3, PCM1, TXNL1, STX2, RTF1, BUB1,
SIK2, KCNK5, MIR454, LRRFIP2, KIF14, FOXJ3, DNAAF2, EIF2AK1, TAF15, SLC2A3P1, AKIRIN2, IKZF1, ZFP36L2, AKAP9, SNW1, C15orf40, STARD7, ARF1, ASIC4, NR3C1, TMOD3, KDM6B, EIF3H, KGD4, SLC2A1,
DDX1, CLASP2, PXMP4, ZNF830, SERP1, RCC1, PPP1R14C, WBP1L, DCUN1D1, MTOR, RPS29, NDUFAB1, CTNND1, EGLN1, ELOA, RPL15, EEIG2, SNX13, PSMC2, PIAS3, TMED4, ASMER1, MMD, PRMT2IP, RAPGEF1,
NF1, NUMB, OR1F1, SLC30A5, GIGYF1, HYCC2, NUDT3, KHDC4, SLC5A3, HECTD4, GAR1, PAXIP1, CBX4, HNRNPH2, TP53BP1, METAP1, EMC2, FBRS, B4GALT2, SPEN, NBL1, CEP44, POLR2K, ACVR1B, BNIP2,
GMNN, LAMTOR3, TGM2, FUCA2, TPR, SKI, FMR1, H2BC21, HERC1, RALGDS, SRPK1, CNOT11, CHST2, MS4A3, FAM199X, WDHD1, DHRS11, ZNF292, ALDH1A2, BSDC1, HMGB2, ANGPT1, APAF1, WIPF2, SMAD3,
C21orf91, USP33, SERPINH1, HIRIP3, MAPK14, KLF9, MOB3B

RNA-binding protein and cell line: PUM2 K562
